Organism: Homo sapiens
Source: Human Phenotype Ontology gene annotations
Further genes annotated only to more specific terms: 473

Genes with this phenotype in their diseases (29):
- ABCC6 (ATP binding cassette subfamily C member 6): Pseudoxanthoma elasticum (ORPHA:758, occasional)
- ARVCF (ARVCF delta catenin family member): 22q11.2 deletion syndrome (ORPHA:567, occasional)
- CALR (calreticulin): Essential thrombocythemia (ORPHA:3318, very frequent)
- COMT (catechol-O-methyltransferase): 22q11.2 deletion syndrome (ORPHA:567, occasional)
- ENPP1 (ectonucleotide pyrophosphatase/phosphodiesterase 1): Pseudoxanthoma elasticum (ORPHA:758, occasional)
- FERMT3 (FERM domain containing kindlin 3): leukocyte adhesion deficiency 3 (OMIM:612840, frequent)
- GP1BB (glycoprotein Ib platelet subunit beta): 22q11.2 deletion syndrome (ORPHA:567, occasional)
- HIRA (histone cell cycle regulator): 22q11.2 deletion syndrome (ORPHA:567, occasional)
- HLA-B (major histocompatibility complex, class I, B): Giant cell arteritis (ORPHA:397, occasional)
- HLA-DRB1 (major histocompatibility complex, class II, DR beta 1): Giant cell arteritis (ORPHA:397, occasional)
- JAK2 (Janus kinase 2): Essential thrombocythemia (ORPHA:3318, very frequent)
- JMJD1C (jumonji domain containing 1C): 22q11.2 deletion syndrome (ORPHA:567, occasional)
- MPL (MPL proto-oncogene, thrombopoietin receptor): Essential thrombocythemia (ORPHA:3318, very frequent)
- NBEAL2 (neurobeachin like 2): Gray platelet syndrome (ORPHA:721, very frequent)
- NLRP3 (NLR family pyrin domain containing 3): CINCA syndrome (ORPHA:1451, frequent)
- ORAI1 (ORAI calcium release-activated calcium modulator 1): Stormorken-Sjaastad-Langslet syndrome (ORPHA:3204, very frequent)
- P4HA2 (prolyl 4-hydroxylase subunit alpha 2): Giant cell arteritis (ORPHA:397, occasional)
- PTPN22 (protein tyrosine phosphatase non-receptor type 22): Giant cell arteritis (ORPHA:397, occasional)
- RREB1 (ras responsive element binding protein 1): 22q11.2 deletion syndrome (ORPHA:567, occasional)
- SCN10A (sodium voltage-gated channel alpha subunit 10): Primary erythromelalgia (ORPHA:90026, occasional)
- SCN11A (sodium voltage-gated channel alpha subunit 11): Primary erythromelalgia (ORPHA:90026, occasional)
- SCN9A (sodium voltage-gated channel alpha subunit 9): Primary erythromelalgia (ORPHA:90026, occasional)
- SEC24C (SEC24 homolog C, COPII component): 22q11.2 deletion syndrome (ORPHA:567, occasional)
- SH2B3 (SH2B adaptor protein 3): Essential thrombocythemia (ORPHA:3318, very frequent)
- STIM1 (stromal interaction molecule 1): Stormorken-Sjaastad-Langslet syndrome (ORPHA:3204, very frequent)
- TBX1 (T-box transcription factor 1): 22q11.2 deletion syndrome (ORPHA:567, occasional)
- TET2 (tet methylcytosine dioxygenase 2): Essential thrombocythemia (ORPHA:3318, very frequent)
- TP53 (tumor protein p53): Essential thrombocythemia (ORPHA:3318, very frequent)
- UFD1 (ubiquitin recognition factor in ER associated degradation 1): 22q11.2 deletion syndrome (ORPHA:567, occasional)

Phenotype: Abnormality of thrombocytes
An abnormality of platelets.
Identifier: HP:0001872
Synonyms: Platelet abnormalities
Parent terms: is a Abnormality of blood and blood-forming tissues
Child terms with annotated genes: Abnormal platelet function (59); Abnormal platelet morphology (472)
